# centrosome cycle

Organism: Danio rerio
Source: FishEnrichr library Phenotype GeneRIF Predicted zscore
Set type: genes predicted for the term from their co-expression with genes already linked to it

Genes (114):
actl6a, ahctf1, ajuba, apela, asb11, aspm, aurka, aurkb, axin1, bmb, bmp15, bms1, brca2, buc, caprin2, ccnd1, cdc25b, cdc6, cdh1, cdk2, cdkl1, cdt1, cep72, cetn4, cfap53,
chd7, cnot8, ctcf, ctnna1, cyp11a1.1, daw1, ddx27, ddx39ab, dkc1, dmrt1, dnaaf4, drc4, dtl, dvl2, ehd1b, elavl1a, elavl2, esco2, ezh2, fbl, fgfr1a, foxj1a, fzd7b, gdf3, gspt1l,
hcfc1a, hdac1, hells, hmmr, id1, ift56, irag2, kif11, kif17, kri1, metap2b, mkks, mtrex, nanog, ncapd2, ncaph, ninl, nipblb, nucleolin, nusap1, ofd1, pak4, piwil1, plk1, pnn,
pou5f3, prim1, prmt6, pwp2h, rac1a, racgap1, rarab, rbmx, ror2, rrm2, ruvbl1, ruvbl2, ryk, sae1, sall4, sass6, selenoh, slc2a10, slc43a1a, smad5, smarca4a, smyd5, snai1a, snu13b, sox11b,
sox3, ssrp1a, sycp1, tbp, tbx16, tdgf1, tnpo2a, top2a, ttk, uhrf1, unga, vangl2, vox, wdr43
